# RT11284

Organism: Homo sapiens
Source: Harmonizome dataset CCLE Cell Line Gene Mutation Profiles
Set type: cell line
Association: gene-cell line associations by mutation of gene in cell line
Measurement: gene mutation by hybrid capture sequencing

Genes (84):
ACACA, ACACB, ADAM29, ADGRG4, AFDN, AIFM3, AKAP12, ALPK2, ARHGEF12, ASPH, BCR, CACNB2, CASTOR3P, CDC42BPG, CDKN1A, CEP43, CHD1, CHD9, CLTCL1, CNTN5, CNTN6, COQ8A, CREB3L2, CRYBG1, CXCL12,
DMPK, DNAH8, EIF4E, EP300, EPHA6, EPHA7, ETV1, FGFR3, FLI1, FLNC, GLI1, GRIA3, GUCY2C, HASPIN, HNF1A, HSP90B1, IL21R, ILK, KDM6A, KLK7, KMT2C, LATS2, MAML3, MAP2K1, MAP3K1,
MAP3K14, MLKL, MYC, NACA, NCAM1, NEK3, NF1, NPR1, NR1H2, NRK, PAX3, PDE4DIP, PEAK1, PIK3C2G, PPP1R3A, PRKD3, PRKDC, PRKG1, RBPJ, RECQL4, ROBO1, ROR2, RPS6KA5, RPS6KL1, SEPTIN9,
STK25, STK31, TCF21, TEC, TP53, TRIM33, TRPS1, VEGFC, ZAP70
